Organism: Homo sapiens
Source: Enrichr library Rummagene signatures
Set type: gene sets mined from supplementary tables of open-access papers
Resource: https://rummagene.com/

Labelled up (45):
- FMO3 (flavin containing dimethylaniline monoxygenase 3)
- INSIG2 (insulin induced gene 2)
- IL1R2 (interleukin 1 receptor type 2)
- SOD2 (superoxide dismutase 2)
- CYP2C18 (cytochrome P450 family 2 subfamily C member 18)
- ARG2 (arginase 2)
- SOCS3 (suppressor of cytokine signaling 3)
- AREG (amphiregulin)
- CYP1B1 (cytochrome P450 family 1 subfamily B member 1)
- AHRR (aryl hydrocarbon receptor repressor)
- PDE4B (phosphodiesterase 4B)
- NQO1 (NAD(P)H quinone dehydrogenase 1)
- CCL2 (C-C motif chemokine ligand 2)
- CD3D (CD3 delta subunit of T-cell receptor complex)
- CD274 (CD274 molecule)
- CYP2C19 (cytochrome P450 family 2 subfamily C member 19)
- SLC2A1 (solute carrier family 2 member 1)
- SDC1 (syndecan 1)
- ADM (adrenomedullin)
- ALDOA (aldolase, fructose-bisphosphate A)
- CYP2C9 (cytochrome P450 family 2 subfamily C member 9)
- ACKR3 (atypical chemokine receptor 3)
- CXCL1 (C-X-C motif chemokine ligand 1)
- UGCG (UDP-glucose ceramide glucosyltransferase)
- CXCL2 (C-X-C motif chemokine ligand 2)
- NFE2L2 (NFE2 like bZIP transcription factor 2)
- KDSR (3-ketodihydrosphingosine reductase)
- SPTLC2 (serine palmitoyltransferase long chain base subunit 2)
- CXCL10 (C-X-C motif chemokine ligand 10)
- UGT1A6 (UDP glucuronosyltransferase family 1 member A6)
- EDN1 (endothelin 1)
- CXCL3 (C-X-C motif chemokine ligand 3)
- IL1R1 (interleukin 1 receptor type 1)
- ITGA5 (integrin subunit alpha 5)
- SERPINE1 (serpin family E member 1)
- IRF1 (interferon regulatory factor 1)
- SERPINB2 (serpin family B member 2)
- HK2 (hexokinase 2)
- CCL5 (C-C motif chemokine ligand 5)
- CCL20 (C-C motif chemokine ligand 20)
- PTX3 (pentraxin 3)
- ACTN1 (actinin alpha 1)
- SLAMF8 (SLAM family member 8)
- CYP1A1 (cytochrome P450 family 1 subfamily A member 1)
- EGLN3 (egl-9 family hypoxia inducible factor 3)

Gene list: PMC9828750-KVIR 14 2158663.nxml--Predicted Up-Regulations
Study: PMC9828750
